PMC3155176__F4
Homo sapiens, Harmonizome dataset PFOCR Pathway Figure Associations 2023

FRAM Is Characterized by Increased Signaling of the BRAF/MEK/ERK Pathway(A) IPA analysis led to the generation of a gene-interaction network of genes differentially expressed in patients (Pathway Figure Optical Character Recognition, )

Study: PMC3155176
Link: https://pfocr.wikipathways.org/figures/PMC3155176__F4.html
Set type: pathway

Genes (7):
- BRAF (B-Raf proto-oncogene, serine/threonine kinase)
- DAAM1 (dishevelled associated activator of morphogenesis 1)
- DUSP2 (dual specificity phosphatase 2)
- ENTPD1 (ectonucleoside triphosphate diphosphohydrolase 1)
- RASSF4 (Ras association domain family member 4)
- SELE (selectin E)
- TMEFF2 (transmembrane protein with EGF like and two follistatin like domains 2)
